Transcription factor: Zbtb49 (zinc finger and BTB domain containing 49)
Species: Mus musculus
Database: DoRothEA, low-confidence levels D and E
Confidence scale: A (highest, curated) to E (lowest, predicted from motifs or co-expression)

Confidence E, positive mode of regulation (80):
- Actr5 (ARP5 actin-related protein 5)
- Alkbh1 (alkB homolog 1, histone H2A dioxygenase)
- Anks3 (ankyrin repeat and sterile alpha motif domain containing 3)
- Atg16l1 (autophagy related 16 like 1)
- BC025920 (cDNA sequence BC025920)
- Brd2 (bromodomain containing 2)
- Bud13 (BUD13 homolog)
- Caap1 (caspase activity and apoptosis inhibitor 1)
- Cabin1 (calcineurin binding protein 1)
- Cdk13 (cyclin dependent kinase 13)
- Chtop (chromatin target of PRMT1)
- Cog3 (component of oligomeric golgi complex 3)
- Commd5 (COMM domain containing 5)
- Cpsf7 (cleavage and polyadenylation specific factor 7)
- Csrnp2 (cysteine-serine-rich nuclear protein 2)
- Dhx16 (DEAH-box helicase 16)
- Dhx30 (DExH-box helicase 30)
- Edrf1 (erythroid differentiation regulatory factor 1)
- Epc1 (enhancer of polycomb homolog 1)
- Ess2 (ess-2 splicing factor)
- Fam193a (family with sequence homology 193, member A)
- Fbxl12 (F-box and leucine-rich repeat protein 12)
- Gorab (golgin, RAB6-interacting)
- Gpatch1 (G patch domain containing 1)
- Hars2 (histidyl-tRNA synthetase 2)
- Hinfp (histone H4 transcription factor)
- Ints14 (integrator complex subunit 14)
- Kdm8 (lysine (K)-specific demethylase 8)
- Kin (Kin17 DNA and RNA binding protein)
- L3mbtl2 (L3MBTL2 polycomb repressive complex 1 subunit)
- Lsm11 (U7 snRNP-specific Sm-like protein LSM11)
- LTO1 (ABCE maturation factor)
- Mbd1 (methyl-CpG binding domain protein 1)
- Mcm9 (minichromosome maintenance 9 homologous recombination repair factor)
- Med17 (mediator complex subunit 17)
- Mtg2 (mitochondrial ribosome associated GTPase 2)
- Mto1 (mitochondrial tRNA translation optimization 1)
- Ncoa5 (nuclear receptor coactivator 5)
- Nprl2 (NPR2 like, GATOR1 complex subunit)
- Nvl (nuclear VCP-like)
- Poc5 (POC5 centriolar protein)
- Prmt2 (protein arginine N-methyltransferase 2)
- Prpf31 (pre-mRNA processing factor 31)
- Prr3 (proline-rich polypeptide 3)
- Ranbp3 (RAN binding protein 3)
- Saal1 (serum amyloid A-like 1)
- Sart3 (squamous cell carcinoma antigen recognized by T cells 3)
- Scyl3 (SCY1-like 3 (S. cerevisiae))
- Sec61a2 (SEC61 translocon subunit alpha 2)
- Setd4 (SET domain containing 4)
- Slc7a6os (solute carrier family 7, member 6 opposite strand)
- Strip1 (striatin interacting protein 1)
- Surf6 (surfeit gene 6)
- Tbccd1 (TBCC domain containing 1)
- Tbp (TATA box binding protein)
- Tcf3 (transcription factor 3)
- Tmem201 (transmembrane protein 201)
- Tmem216 (transmembrane protein 216)
- Toe1 (target of EGR1, member 1 (nuclear))
- Tvp23a (trans-golgi network vesicle protein 23A)
- Ube2o (ubiquitin-conjugating enzyme E2O)
- Zcchc8 (zinc finger, CCHC domain containing 8)
- Zfp142 (zinc finger protein 142)
- Zfp202 (zinc finger protein 202)
- Zfp212 (Zinc finger protein 212)
- Zfp263 (zinc finger protein 263)
- Zfp647 (zinc finger protein 647)
- Zfp661 (zinc finger protein 661)
- Zfp7 (zinc finger protein 7)
- Zfp746 (zinc finger protein 746)
- Zfp786 (zinc finger protein 786)
- Zfp82 (zinc finger protein 82)
- Zfp830 (zinc finger protein 830)
- Zfp94 (zinc finger protein 94)
- Zfy1 (zinc finger protein 1, Y-linked)
- Zfy2 (zinc finger protein 2, Y-linked)
- Zkscan5 (zinc finger with KRAB and SCAN domains 5)
- Zscan21 (zinc finger and SCAN domain containing 21)
- Zscan25 (zinc finger and SCAN domain containing 25)
- Zswim3 (zinc finger SWIM-type containing 3)
